Organism: Arabidopsis thaliana
Source: Gene Ontology annotations
Aspect: molecular function
Evidence codes: IEA electronic annotation

Genes annotated directly (1):
- SDG25 (SET domain protein 25): enables, IEA

GO term: histone H3K36 dimethyltransferase activity
Catalysis of the reaction: L-lysyl36-[histone H3] + 2 S-adenosyl-L-methionine = 2 H+ + N6,N6-dimethyl-L-lysyl36-[histone H3] + 2 S-adenosyl-L-homocysteine. This reaction is the successive addition of two methyl groups to the lysine residue at position 36 of histone H3, producing histone H3K36me2.
Identifier: GO:0140954
Synonyms: histone H3K36 dimethylase activity; histone H3K36 mono/dimethylase activity; histone lysine N-dimethyltransferase activity (H3-K36 specific)
Parent terms: is a histone H3K36 methyltransferase activity
